Phenotype: Retinal cotton wool spot
Species: Homo sapiens
Database: Human Phenotype Ontology gene annotations
Description: Fluffy white patch in the inner retina, representing localized areas of dense white swelling of the retinal nerve fiber layer.
Identifier: HP:0031606
Parent terms: is a Yellow/white retinal lesion

Genes with this phenotype in their diseases (2):
- NOTCH3 (notch receptor 3): autosomal recessive cerebral arteriopathy with subcortical infarcts and leukoencephalopathy 1 (OMIM:621295, 1/11)
- TREX1 (three prime repair exonuclease 1): Retinal vasculopathy with cerebral leukoencephalopathy and systemic manifestations (ORPHA:247691, occasional)
